# PMC10276015-41467 2023 38958 MOESM28 ESM.xlsx-logical Sum change-PI3K AKT Signal AKT1

Organism: Homo sapiens
Source: Enrichr library Rummagene kinases
Set type: gene sets mined from supplementary tables of open-access papers
Resource: https://rummagene.com/

Genes (85):
- ACACA (acetyl-CoA carboxylase alpha)
- ACTR2 (actin related protein 2)
- ACTR3 (actin related protein 3)
- AKT1 (AKT serine/threonine kinase 1)
- AKT1S1 (AKT1 substrate 1)
- AP2M1 (adaptor related protein complex 2 subunit mu 1)
- ARF1 (ARF GTPase 1)
- ARHGDIA (Rho GDP dissociation inhibitor alpha)
- ARPC3 (actin related protein 2/3 complex subunit 3)
- ATF1 (activating transcription factor 1)
- CAB39 (calcium binding protein 39)
- CAB39L (calcium binding protein 39 like)
- CALR (calreticulin)
- CDK2 (cyclin dependent kinase 2)
- CDK4 (cyclin dependent kinase 4)
- CDKN1A (cyclin dependent kinase inhibitor 1A)
- CDKN1B (cyclin dependent kinase inhibitor 1B)
- CFL1 (cofilin 1)
- CLTC (clathrin heavy chain)
- CSNK2B (casein kinase 2 beta)
- DDIT3 (DNA damage inducible transcript 3)
- DUSP3 (dual specificity phosphatase 3)
- E2F1 (E2F transcription factor 1)
- ECSIT (ECSIT signaling integrator)
- EGFR (epidermal growth factor receptor)
- EIF4E (eukaryotic translation initiation factor 4E)
- GNA14 (G protein subunit alpha 14)
- GRB2 (growth factor receptor bound protein 2)
- GSK3B (glycogen synthase kinase 3 beta)
- HRAS (HRas proto-oncogene, GTPase)
- HSP90B1 (heat shock protein 90 beta family member 1)
- HSP90B2P (heat shock protein 90 beta family member 2, pseudogene)
- IRAK4 (interleukin 1 receptor associated kinase 4)
- ITPR2 (inositol 1,4,5-trisphosphate receptor type 2)
- MAP2K3 (mitogen-activated protein kinase kinase 3)
- MAP2K6 (mitogen-activated protein kinase kinase 6)
- MAP3K7 (mitogen-activated protein kinase kinase kinase 7)
- MAPK1 (mitogen-activated protein kinase 1)
- MAPK8 (mitogen-activated protein kinase 8)
- MAPK9 (mitogen-activated protein kinase 9)
- MAPKAP1 (MAPK associated protein 1)
- MKNK1 (MAPK interacting serine/threonine kinase 1)
- MKNK2 (MAPK interacting serine/threonine kinase 2)
- MYD88 (MYD88 innate immune signal transduction adaptor)
- NCK1 (NCK adaptor protein 1)
- NFKBIB (NFKB inhibitor beta)
- NOD1 (nucleotide binding oligomerization domain containing 1)
- PAK4 (p21 (RAC1) activated kinase 4)
- PDK1 (pyruvate dehydrogenase kinase 1)
- PFN1 (profilin 1)
- PIKFYVE (phosphoinositide kinase, FYVE-type zinc finger containing)
- PIN1 (peptidylprolyl cis/trans isomerase, NIMA-interacting 1)
- PITX2 (paired like homeodomain 2)
- PLA2G12A (phospholipase A2 group XIIA)
- PLCB1 (phospholipase C beta 1)
- PLCG1 (phospholipase C gamma 1)
- PPP1CA (protein phosphatase 1 catalytic subunit alpha)
- PPP2R1B (protein phosphatase 2 scaffold subunit Abeta)
- PRKAA2 (protein kinase AMP-activated catalytic subunit alpha 2)
- PRKAG1 (protein kinase AMP-activated non-catalytic subunit gamma 1)
- PRKAR2A (protein kinase cAMP-dependent type II regulatory subunit alpha)
- PTEN (phosphatase and tensin homolog)
- PTPN11 (protein tyrosine phosphatase non-receptor type 11)
- RAC1 (Rac family small GTPase 1)
- RAF1 (Raf-1 proto-oncogene, serine/threonine kinase)
- RALB (RAS like proto-oncogene B)
- RIPK1 (receptor interacting serine/threonine kinase 1)
- RIT1 (Ras like without CAAX 1)
- RPS6KA1 (ribosomal protein S6 kinase A1)
- RPS6KA3 (ribosomal protein S6 kinase A3)
- RPTOR (regulatory associated protein of MTOR complex 1)
- SLC2A1 (solute carrier family 2 member 1)
- SMAD2 (SMAD family member 2)
- SQSTM1 (sequestosome 1)
- STAT2 (signal transducer and activator of transcription 2)
- TBK1 (TANK binding kinase 1)
- THEM4 (thioesterase superfamily member 4)
- TNFRSF1A (TNF receptor superfamily member 1A)
- TRAF2 (TNF receptor associated factor 2)
- TSC2 (TSC complex subunit 2)
- UBE2D3 (ubiquitin conjugating enzyme E2 D3)
- UBE2N (ubiquitin conjugating enzyme E2 N)
- UBE2NL (ubiquitin conjugating enzyme E2 N like (gene/pseudogene))
- VAV3 (vav guanine nucleotide exchange factor 3)
- YWHAB (tyrosine 3-monooxygenase/tryptophan 5-monooxygenase activation protein beta)

Study: PMC10276015
